# peroxisome fission

Organism: Xenopus laevis
Source: Gene Ontology annotations
Aspect: biological process
Evidence codes: IEA electronic annotation

The division of a mature peroxisome within a cell to form two or more separate peroxisome compartments.

Genes annotated directly: acts upstream of or within, IEA (5):
- pex11a.L (peroxisomal biogenesis factor 11 alpha L homeolog)
- pex11b.L (peroxisomal biogenesis factor 11 beta L homeolog)
- pex11b.S (peroxisomal biogenesis factor 11 beta S homeolog)
- pex11g.L (peroxisomal biogenesis factor 11 gamma L homeolog)
- pex11g.S (peroxisomal biogenesis factor 11 gamma S homeolog)

Identifier: GO:0016559
Synonyms: peroxisome division; peroxisome proliferation
Parent terms: is a organelle fission; part of peroxisome organization
